Organism: Homo sapiens
Source: miEAA, GO Annotations indirect mature

microRNAs (63):
- hsa-miR-7856-5p
- hsa-miR-943
- hsa-miR-18b-5p
- hsa-miR-6860
- hsa-miR-661
- hsa-miR-6807-5p
- hsa-miR-4771
- hsa-miR-4463
- hsa-miR-508-5p
- hsa-miR-6499-3p
- hsa-miR-3675-5p
- hsa-miR-25-3p
- hsa-miR-4662b
- hsa-miR-92b-3p
- hsa-miR-7703
- hsa-miR-196a-3p
- hsa-miR-505-5p
- hsa-miR-873-5p
- hsa-miR-874-5p
- hsa-miR-6516-5p
- hsa-miR-5008-5p
- hsa-miR-4426
- hsa-miR-3200-3p
- hsa-miR-4494
- hsa-miR-1-3p
- hsa-let-7a-2-3p
- hsa-miR-363-3p
- hsa-miR-766-3p
- hsa-miR-5189-5p
- hsa-miR-1285-3p
- hsa-miR-34a-5p
- hsa-miR-92a-3p
- hsa-miR-612
- hsa-miR-6720-5p
- hsa-miR-4699-5p
- hsa-miR-3187-5p
- hsa-let-7g-3p
- hsa-miR-3200-5p
- hsa-miR-301a-3p
- hsa-miR-18a-5p
- hsa-miR-4758-3p
- hsa-miR-4793-3p
- hsa-miR-32-5p
- hsa-miR-367-3p
- hsa-miR-4477b
- hsa-miR-767-5p
- hsa-miR-1286
- hsa-miR-939-3p
- hsa-miR-6512-3p
- hsa-miR-26b-5p
- hsa-miR-4735-3p
- hsa-miR-7162-3p
- hsa-miR-455-3p
- hsa-miR-6872-3p
- hsa-miR-6089
- hsa-miR-4649-3p
- hsa-miR-4647
- hsa-miR-552-3p
- hsa-miR-4722-5p
- hsa-miR-186-5p
- hsa-miR-486-3p
- hsa-miR-331-3p
- hsa-miR-500a-3p

microRNA set: aspartate binding (GO:0070335)
